Organism: Candidozyma auris
Source: Gene Ontology annotations
Aspect: cellular component
Evidence codes: IEA electronic annotation

Genes annotated directly (1):
- B9J08_004970: located in, IEA

Further genes annotated to more specific terms (1):
B9J08_000970

GO term: post-anaphase microtubule array
A cytoskeletal part that consists of an array of microtubules and associated molecules that forms at the end of anaphase, and in which microtubules are nucleated from an equatorial microtubule organizing center.
Identifier: GO:1990295
Synonyms: PAA; post-anaphase array
Parent terms: is a cellular anatomical structure; part of microtubule cytoskeleton
Child terms with annotated genes: post-anaphase array microtubule (1)
